GO term: heme A synthase activity
Species: Sus scrofa
Database: Gene Ontology annotations
Description: Catalysis of the reaction: Fe(II)-heme o + 2 acceptor + H2O = Fe(II)-heme a + 2 acceptor-H2. The conversion of heme o to heme a occcurs by two successive hydroxylations of the methyl group at C8 using water as the oxygen source. The first hydroxylation forms heme i, the second hydroxylation results in an unstable dihydroxymethyl group, which spontaneously dehydrates, resulting in the formyl group of heme A.
Identifier: GO:0120547
Parent terms: is a oxidoreductase activity, acting on CH or CH2 groups
Aspect: molecular function
Evidence codes: IBA biological aspect of ancestor; IEA electronic annotation

Genes annotated directly (1):
- COX15 (cytochrome c oxidase assembly homolog COX15): enables, IEA; IBA
